# sos1

Organism: Danio rerio
Source: FishEnrichr library WikiPathways 2018
Set type: genes taking part in a curated pathway

Genes (23):
braf, creb1a, creb1b, dusp1, dusp6, fgf10a, fgf10b, fgf18a, fgf18b, fgf20a, fgf20b, gata5, gbx1, gbx2, il17rd, map2k2a, map2k4a, mknk2b, pcdh8.1, ptpn1, raf1b, spry2, spry4
